GOBP_NEGATIVE_REGULATION_OF_CATALYTIC_ACTIVITY
Mus musculus, MSigDB 2026.2.Mm, GO biological process

negative regulation of catalytic activity

Exact source: GO:0043086

Members (256):
Mad2l2, Spink1, Drd5, Eppin, Trib3, Smyd3, Cav3, Rrp1b, Pdcd4, Zfyve28, Plxnb3, Hnrnpu, Acp4, Dab2ip, Rd3, Stfa1, Mkks, Ddr2, Plin5, Serpinb1b, Zgpat, Gstp1, Garem1, Socs4, Paqr3,
Oxa1l, Ceacam1, Lepr, Adar, Fetub, Nolc1, Sfrp2, Rcc2, Wnk4, Spink5, Serpinb13, Taf7, Hrh3, Adcyap1, Mapk7, Ptpn6, Nosip, Spink2, Cand1, Serpine2, Nostrin, Mfsd8, Socs5, Rtraf, Pten,
Chp1, Serpine1, Arrb1, Pkig, Tfap4, Agt, Nppa, Dtnbp1, Ppia, Mapk8ip1, Spink6, Angptl4, Epm2a, Rap1gds1, Apoa1, Ptprj, A2m, Mt3, Nos1, Nf2, Por, Mllt1, Wee2, Il7, Pycard,
Dtx3l, Crb2, Abl1, Apba3, Cdkn2a, Ptpn1, Cep85, Ubash3b, Arl2, Prkar1a, Stfa2, Ilk, Sfrp1, Wnk1, Hpca, Dusp10, Prpsap1, Mmp2, Chmp6, Timp1, Gpsm1, Ccar2, Arfgef1, Ecm1, Prdx3,
Hnf4a, Sfrp5, Nprl2, Ptpn22, Lats2, Cnr1, Mast3, Lats1, Spry1, Tmbim1, Parp9, Midn, Tmem225, Gzma, Palm, Gadd45b, Thy1, Zfp36, Csk, Npm1, Mstn, Spry4, Cast, Tsg101, Dusp7,
Rgs14, Uri1, Tmem132c, Lrrk2, Prdx5, Prkn, Casp3, Gstp2, Akt1s1, Slc4a1, Srcin1, Cdkn1b, Cdk5rap2, Renbp, Lrch1, Cox11, Sh3bp5, Bbs4, Mad2l1, Nes, Fbxo5, Gla, Cdk5rap3, Apc, Eif4a2,
Tsc1, Cd300a, Cav1, Inca1, Prkrip1, Ajuba, Gadd45g, Hmgcr, Banf1, Fbxo7, Ptpn5, Serpina1d, Cnr2, Coro1c, Lyn, Cdkn2c, Trp73, Gabbr1, Gprc5a, Tigar, Usp17le, Fabp4, Bag4, Tsc2, Bscl2,
Adipoq, Dnaja1, Shb, Cdkn1a, Timp2, Akap5, Kat2b, Plec, Arrb2, Atp5if1, Itgb1bp1, Serpinb1c, Stk38, Psen1, Ppm1e, Rb1, Serpina1a, Sh3bp4, Gskip, Fem1a, Vps25, Inppl1, Nos3, Grn, Dapk1,
Ptprc, Ttc8, Prkca, Il6, Nqo1, Arg2, Hipk3, Daxx, Errfi1, Rgn, Prkcz, Ppp1r12a, Serpina1b, Apoa2, Men1, Adarb1, Amot, Pcp4, Nf1, Drd1, Angptl8, Akap6, Pkn1, Dnajc3, Aida,
Cdk5rap1, Arpp19, Gckr, Nup62, Gapdh, Ptprn2, Cep43, Slc27a4, Adgrv1, Cln3, Gadd45a, Pkib, Pkia, Akap9, Dbndd2, Notch1, Ptk6, Ggnbp2, Deptor, Npr3, Egln1, Serpinb1a, Serpinb8, Serpina1e, Spock3,
Tmed2, Spry2, Gsk3b, Pecam1, Adora2a, Usp44
